GO term: dolichyl pyrophosphate Man9GlcNAc2 alpha-1,3-glucosyltransferase activity
Species: Schizosaccharomyces pombe
Database: Gene Ontology annotations
Description: Catalysis of the addition of the first glucose residue to the lipid-linked oligosaccharide precursor for N-linked glycosylation; the transfer of glucose from dolichyl phosphate glucose (Dol-P-Glc) on to the lipid-linked oligosaccharide Man(9)GlcNAc(2)-PP-Dol.
Identifier: GO:0042281
Synonyms: dolichyl-P-Glc:Man9GlcNAc2-PP-dolichyl glucosyltransferase activity
Parent terms: is a dolichyl-phosphate-glucose-glycolipid alpha-glucosyltransferase activity
Aspect: molecular function
Evidence codes: EXP inferred from experiment; IBA biological aspect of ancestor; IEA electronic annotation; IMP mutant phenotype; ISS sequence or structural similarity

Genes annotated directly (1):
- alg6 (glucosyltransferase Alg6): enables, EXP (part of dolichol-linked oligosaccharide biosynthetic process) PMID:27587357; IMP PMID:9813085; IEA; ISS; 1 more
